Organism: Homo sapiens
Source: ChEA3 tissue library, lung
Content: genes co-expressed with the factor in samples of this tissue

Co-expressed genes (300):
RP11-486E2.1, RP11-42L13.3, RP11-42L13.2, ASS1P7, HOXB6, SCMH1, TG, HOXB3, CTD-2269E23.3, HOXB8, TOMM22P6, RP11-486B10.4, PDIA4, RPP40P2, HOXD10, HOXB4, HOXC6, PIK3CD, HOXC8, PRAME, HOXC9, MTOR, ENPP3, FBL, ETV4,
NGEF, FBXO17, CLPSL1, TRRAP, IGKV6-21, TWNK, DBNDD1, AHCY, SLC10A4, XPO5, CTB-95D12.1, HKDC1, SLC5A1, STRA6, MRM1, AARS1, PNMA8A, KB-288A10.19, SMYD5, ITPRID1, PLEKHA6, FA2H, MARS1, CAD, AMIGO2,
GSK3A, PAK4, CANT1, RPS16, UBE4B, ERV3-1, DNAAF5, EPOP, OBSCN, RHPN2, SMOC1, CTD-2265D6.2, RP11-496I2.5, PCDHA11, GCNT3, NALF2, SCARB1, MSTO1, SLC39A14, AC112229.1, LONP1, INTS1, ZFHX2, CNNM1, PYCR1,
B4GALNT1, SLC4A2, TRAP1, SIX1, EFTUD2, TOMM40, GBA1LP, UBE2Z, BHLHA15, BAIAP2L2, SAMD4B, PCGF2, CTD-2269E23.4, LRRC59, SLC25A13, KIAA1549, BOP1, SNRPA, IGF2BP1, RP11-524C21.1, SDF2L1, SARS2, ZNF280A, KCTD15, PHKA1,
GATA4, AIFM1, HYOU1, MCIDAS, SRC, CA12, NOLC1, MTFR1, IPO4, RRP12, SPTBN2, GALNT14, TMEM184A, OFCC1, RAPGEF5, ABTB2, POLR1A, SLC1A5, CGREF1, SUPT5H, TF, NOL6, MAP3K10, SPATA20, PRAG1,
TBX18, FOXD3, NPM3, PELP1, PDIA6, SYVN1, ZNF282, PFKP, PSAT1, COASY, MRPL12, ASPHD1, MLST8, RASSF10, TMEM132A, FAM131C, BAIAP2L1, ATP2A2, UBA2, ZFP69, NLE1, PLEKHA8, LRRC20, FYB2, SMKR1,
FOXL2, SYMPK, GRIN2D, ZNF768, CLPTM1, BCO1, RP11-146E13.5, C8orf33, SLC3A2, ZNF117, AXIN1, TCEA1, SLC33A2, TAF6, PDCD11, ZNF146, TOM1L1, RPL19, RAB15, BCL9, NOB1, FAM81A, PSMD3, URI1, GALNT7,
APLP1, NPAS2, CLN6, DDX54, MANF, TRMT61A, ANKIB1, PIGO, CEBPG, ISOC2, EIF3B, HOXD11, STK39, CTPS1, RECQL5, HSPA9, BBOX1, PVR, IMMT, TIMELESS, CCDC86, PTDSS2, GABRB3, EEF1A2, DHX34,
GRB10, MBTPS2, HTR1D, DARS2, OR6L1P, PYCR3, TBX20, HSF1, SNX18P7, HNRNPUL1, CLUH, IGFBP1, NRCAM, LAMB1, NME2, TRIM28, STOML2, MDH2, DHRS11, GCN1, RRS1, MAPK6, FZD1, ACACA, ERF,
NFKBIB, ABCF2, YDJC, QSOX2, BYSL, LPGAT1, NAT10, SLC16A13, GRIK5, ARSL, AL589743.1, MAP7, GOLGA8T, SND1, PNMA6A, DNAJA3, MAFG, GARS1, PGAM5, TEDC2, SQSTM1, CTU2, RBCK1, ENTR1, SMARCD1,
CDC20B, MTA1, HOXC4, NKX6-1, DPH2, PRMT1, RP11-757O6.6, MEN1, CNOT3, SIGMAR1, CSGALNACT1, RPTOR, CUEDC1, LDHB, ZC3H18, LARP1, STK32C, ARX, MRPS27, PSMC4, F2RL1, PREB, CBX1, TNFRSF10B, PPM1G,
PRDM13, DHX33, RP11-415I12.2, TNRC18, GAS2, ENC1, PCDHAC2, VN1R48P, CCT7, AIFM2, EBNA1BP2, CTD-2269E23.2, GLI1, KDELR1, IGHV3-13, KAT2A, HM13, RP11-573D15.1, MRPL45, CR2, IER5L, SLC45A4, MYO1E, PROB1, PSMD8

Transcription factor: HOXB9 (homeobox B9)
